msr1
Homo sapiens, Harmonizome dataset GeneRIF Biological Term Annotations

macrophage scavenger receptor 1. This gene encodes the class A macrophage scavenger receptors, which include three different types (1, 2, 3) generated by alternative splicing of this gene. These receptors or isoforms are macrophage-specific trimeric integral membrane glycoproteins and have been implicated in many macrophage-associated physiological and pathological processes including atherosclerosis, Alzheimer's disease, and host defense. The isoforms type 1 and type 2 are functional receptors and are able to mediate the endocytosis of modified low density lipoproteins (LDLs). The isoform type 3 does not internalize modified LDL (acetyl-LDL) despite having the domain shown to mediate this function in the types 1 and 2 isoforms. It has an altered intracellular processing and is trapped within the endoplasmic reticulum, making it unable to perform endocytosis. The isoform type 3 can inhibit the function of isoforms type 1 and type 2 when co-expressed, indicating a dominant negative effect and suggesting a mechanism for regulation of scavenger receptor activity in macrophages. [provided by RefSeq, Jul 2008] (NCBI Entrez Gene Database, 4481)

Set type: biological term
Association: gene-biological term associations from literature-supported statements describing functions of genes
Measurement: association by literature curation

Genes (9):
ASCC1 CD36 CTHRC1 ELAC2 MSR1 PANX1 PPP1R13L RNASEL TLR3
